# PMC6756037-41375 2019 392 MOESM8 ESM.xlsx-PC Up And H3K27me3 In prePB PB-Unnamed 1

Organism: Homo sapiens
Source: Enrichr library Rummagene signatures
Set type: gene sets mined from supplementary tables of open-access papers
Resource: https://rummagene.com/

Labelled up (84):
- OAS1 (2'-5'-oligoadenylate synthetase 1)
- PNPT1 (polyribonucleotide nucleotidyltransferase 1)
- UAP1 (UDP-N-acetylglucosamine pyrophosphorylase 1)
- OASL (2'-5'-oligoadenylate synthetase like)
- BCL2 (BCL2 apoptosis regulator)
- SAMHD1 (SAM and HD domain containing deoxynucleoside triphosphate triphosphohydrolase 1)
- USP18 (ubiquitin specific peptidase 18)
- EIF4E3 (eukaryotic translation initiation factor 4E family member 3)
- PAM (peptidylglycine alpha-amidating monooxygenase)
- GAS6 (growth arrest specific 6)
- PSMA4 (proteasome 20S subunit alpha 4)
- C4B_2 (complement component 4B (Chido/Rodgers blood group), copy 2)
- CD6 (CD6 molecule)
- IL6ST (interleukin 6 cytokine family signal transducer)
- APOBEC3D (apolipoprotein B mRNA editing enzyme catalytic subunit 3D)
- RABGAP1L (RAB GTPase activating protein 1 like)
- CMPK2 (cytidine/uridine monophosphate kinase 2)
- SSC5D (scavenger receptor cysteine rich family member with 5 domains)
- LIPA (lipase A, lysosomal acid type)
- GMPR (guanosine monophosphate reductase)
- APOL1 (apolipoprotein L1)
- DHX58 (DExH-box helicase 58)
- GATA3 (GATA binding protein 3)
- NEU1 (neuraminidase 1)
- CAV1 (caveolin 1)
- TRIM32 (tripartite motif containing 32)
- MX1 (MX dynamin like GTPase 1)
- PLSCR1 (phospholipid scramblase 1)
- PRDX1 (peroxiredoxin 1)
- SOCS3 (suppressor of cytokine signaling 3)
- PELI3 (pellino E3 ubiquitin protein ligase family member 3)
- PSMB2 (proteasome 20S subunit beta 2)
- C1R (complement C1r)
- STAT1 (signal transducer and activator of transcription 1)
- DDX60 (DExD/H-box helicase 60)
- TM9SF2 (transmembrane 9 superfamily member 2)
- PDXK (pyridoxal kinase)
- ADAR (adenosine deaminase RNA specific)
- UBE2J1 (ubiquitin conjugating enzyme E2 J1)
- APOBEC3B (apolipoprotein B mRNA editing enzyme catalytic subunit 3B)
- FOXO3 (forkhead box O3)
- NOD2 (nucleotide binding oligomerization domain containing 2)
- NUP42 (nucleoporin 42)
- LAMP3 (lysosome associated membrane protein 3)
- OAS2 (2'-5'-oligoadenylate synthetase 2)
- APOBEC3H (apolipoprotein B mRNA editing enzyme catalytic subunit 3H)
- IFI27L1 (interferon alpha inducible protein 27 like 1)
- FKBP11 (FKBP prolyl isomerase 11)
- C4B (complement C4B (Chido/Rodgers blood group))
- IFIT1B (interferon induced protein with tetratricopeptide repeats 1B)
- SHFL (shiftless antiviral inhibitor of ribosomal frameshifting)
- APOL2 (apolipoprotein L2)
- IFIT1 (interferon induced protein with tetratricopeptide repeats 1)
- STAT3 (signal transducer and activator of transcription 3)
- TOLLIP (toll interacting protein)
- PRKCD (protein kinase C delta)
- IFIT3 (interferon induced protein with tetratricopeptide repeats 3)
- OAS3 (2'-5'-oligoadenylate synthetase 3)
- USP41P (ubiquitin specific peptidase 41, pseudogene)
- SEC61A1 (SEC61 translocon subunit alpha 1)
- CFLAR (CASP8 and FADD like apoptosis regulator)
- RORA (RAR related orphan receptor A)
- C4A (complement C4A (Chido/Rodgers blood group))
- MX2 (MX dynamin like GTPase 2)
- TLR7 (toll like receptor 7)
- APOBEC3F (apolipoprotein B mRNA editing enzyme catalytic subunit 3F)
- ADAM10 (ADAM metallopeptidase domain 10)
- LGALS3BP (galectin 3 binding protein)
- PRKCI (protein kinase C iota)
- IFI27L2 (interferon alpha inducible protein 27 like 2)
- TIMP2 (TIMP metallopeptidase inhibitor 2)
- PSME3 (proteasome activator subunit 3)
- ZBTB20 (zinc finger and BTB domain containing 20)
- SLAMF7 (SLAM family member 7)
- NLRC5 (NLR family CARD domain containing 5)
- APOBEC3G (apolipoprotein B mRNA editing enzyme catalytic subunit 3G)
- RNASEL (ribonuclease L)
- YIF1A (Yip1 interacting factor homolog A, membrane trafficking protein)
- NFIL3 (nuclear factor, interleukin 3 regulated)
- CTSB (cathepsin B)
- SP100 (SP100 nuclear body protein)
- LY96 (lymphocyte antigen 96)
- IFI27 (interferon alpha inducible protein 27)
- IFI44 (interferon induced protein 44)

Study: PMC6756037
